Organism: Canis lupus familiaris
Source: Gene Ontology annotations
Aspect: biological process
Evidence codes: IEA electronic annotation

Genes annotated directly: involved in, IEA (17):
CCR1, CORO1C, CSF1, DLK1, EEIG1, IFNG, IL12B, IL23A, NOTCH2, OCSTAMP, POU4F1, POU4F2, PPARGC1B, TMEM64, TNF, TNFRSF11A, TNFSF11

GO term: positive regulation of osteoclast differentiation
Any process that activates or increases the frequency, rate or extent of osteoclast differentiation.
Identifier: GO:0045672
Synonyms: up regulation of osteoclast differentiation; up-regulation of osteoclast differentiation; upregulation of osteoclast differentiation
Parent terms: is a positive regulation of myeloid leukocyte differentiation; is a regulation of osteoclast differentiation
Regulates: positively regulates osteoclast differentiation
